Gene list: Lagging Strand Synthesis
Species: Homo sapiens
Database: Harmonizome dataset Reactome Pathways 2014
Link: http://www.reactome.org/PathwayBrowser/#/R-HSA-69186
Set type: pathway

Genes (21):
POLD2 RFC1 POLA2 RPA1 PCNA FEN1 POLD1 POLA1 RFC5 RPA3 PRIM2 POLD4 RPA2 RFC4 APEX1 RFC2 POLD3 LIG1 DNA2 RFC3 PRIM1
